microRNA set: TAF1D
Species: Homo sapiens
Database: miEAA, miRTarBase mature

microRNAs (91):
hsa-miR-10a-3p, hsa-miR-1207-5p, hsa-miR-1225-3p, hsa-miR-1233-3p, hsa-miR-1250-3p, hsa-miR-1296-5p, hsa-miR-1298-5p, hsa-miR-1304-5p, hsa-miR-139-5p, hsa-miR-143-3p, hsa-miR-15a-3p, hsa-miR-1911-3p, hsa-miR-1915-3p, hsa-miR-199a-3p, hsa-miR-199b-3p, hsa-miR-200b-3p, hsa-miR-200c-3p, hsa-miR-203b-3p, hsa-miR-204-3p, hsa-miR-20a-3p, hsa-miR-214-3p, hsa-miR-217-5p, hsa-miR-222-5p, hsa-miR-224-3p, hsa-miR-2278,
hsa-miR-302c-5p, hsa-miR-3127-3p, hsa-miR-3129-5p, hsa-miR-3153, hsa-miR-3157-5p, hsa-miR-335-3p, hsa-miR-3614-5p, hsa-miR-3619-5p, hsa-miR-3688-5p, hsa-miR-382-3p, hsa-miR-3973, hsa-miR-3975, hsa-miR-429, hsa-miR-4291, hsa-miR-4495, hsa-miR-452-3p, hsa-miR-4539, hsa-miR-4646-5p, hsa-miR-4668-5p, hsa-miR-4690-3p, hsa-miR-4694-3p, hsa-miR-4708-5p, hsa-miR-4719, hsa-miR-4731-3p, hsa-miR-4736,
hsa-miR-4738-3p, hsa-miR-4753-5p, hsa-miR-4755-5p, hsa-miR-4760-3p, hsa-miR-4763-3p, hsa-miR-4764-5p, hsa-miR-4770, hsa-miR-4780, hsa-miR-4799-5p, hsa-miR-5094, hsa-miR-522-3p, hsa-miR-548av-3p, hsa-miR-548e-5p, hsa-miR-548v, hsa-miR-562, hsa-miR-5680, hsa-miR-5685, hsa-miR-576-3p, hsa-miR-590-3p, hsa-miR-591, hsa-miR-6088, hsa-miR-6500-3p, hsa-miR-6501-3p, hsa-miR-6512-5p, hsa-miR-6726-3p,
hsa-miR-6733-5p, hsa-miR-6739-5p, hsa-miR-6753-5p, hsa-miR-6756-3p, hsa-miR-6764-5p, hsa-miR-6768-3p, hsa-miR-6769a-3p, hsa-miR-6807-3p, hsa-miR-6807-5p, hsa-miR-7150, hsa-miR-761, hsa-miR-885-5p, hsa-miR-891a-3p, hsa-miR-922, hsa-miR-936, hsa-miR-98-5p
